GO term: regulation of lipid localization
Species: Canis lupus familiaris
Database: Gene Ontology annotations
Description: Any process that modulates the frequency, rate or extent of lipid localization.
Identifier: GO:1905952
Synonyms: regulation of lipid localisation
Parent terms: is a regulation of localization
Regulates: regulates lipid localization
Child terms with annotated genes: regulation of lipid transport (61); negative regulation of lipid localization (18); positive regulation of lipid localization (49)
Aspect: biological process
Evidence codes: IEA electronic annotation

Genes annotated directly (1):
- PPARG (peroxisome proliferator activated receptor gamma): involved in, IEA

Further genes annotated to more specific terms (79):
A0A8I3NKA3, A0A8I3S7N3, ABCA1, ABCA12, ABCA5, ABCA8, ABCB4, ABCG4, ABHD5, ACACB, ACSL5, ANGPTL3, ANGPTL4, ANXA2, APOA1, APOA2, APOA4, APOB, APOC1, APOC2, APOC4, APOE, ARV1, AVPR1B, C3,
CAV1, CD36, CRH, CRHR1, CRP, CRY1, CRY2, CYP19A1, EEPD1, EGF, EHD1, EPRS1, FASLG, GDF9, GHRL, GPS2, HILPDA, IKBKE, IRS2, ITGAV, KCNK9, LDLRAP1, LIPG, LOC100687983, LOC106559928,
LPCAT3, MIF, MPO, MSR1, NAXE, NKX3-1, NR1H2, NUS1, OSBPL6, PLA2G10, PLA2R1, PLIN2, PLIN3, PLIN5, POMC, PON1, PPARA, PPARD, PRELID1, SAR1B, SCP2, SREBF2, SURF4, SYK, THBS1,
TNFRSF11A, TTC39B, TTC39D, ZDHHC8
